# PMC9581534-elife-82669-supp3.xlsx-Down 1 5 Fold Annotation-Input ID

Organism: Homo sapiens
Source: Enrichr library Rummagene signatures
Set type: gene sets mined from supplementary tables of open-access papers
Resource: https://rummagene.com/

Labelled down (43):
- ZBTB41 (zinc finger and BTB domain containing 41)
- DUSP4 (dual specificity phosphatase 4)
- SPRY1 (sprouty RTK signaling antagonist 1)
- IFITM10 (interferon induced transmembrane protein 10)
- FOXQ1 (forkhead box Q1)
- CD81 (CD81 molecule)
- SCG2 (secretogranin II)
- PRNP (prion protein (Kanno blood group))
- UBE2R2 (ubiquitin conjugating enzyme E2 R2)
- PRDM8 (PR/SET domain 8)
- LRRK2 (leucine rich repeat kinase 2)
- IGFBP1 (insulin like growth factor binding protein 1)
- IRF2BPL (interferon regulatory factor 2 binding protein like)
- KLF2 (KLF transcription factor 2)
- PTPRS (protein tyrosine phosphatase receptor type S)
- CDC34 (cell division cycle 34, ubiquitin conjugating enzyme)
- G6PD (glucose-6-phosphate dehydrogenase)
- FTH1 (ferritin heavy chain 1)
- TBXAS1 (thromboxane A synthase 1)
- SGCB (sarcoglycan beta)
- KCTD12 (potassium channel tetramerization domain containing 12)
- MYADM (myeloid associated differentiation marker)
- IGFBP3 (insulin like growth factor binding protein 3)
- PEG10 (paternally expressed 10)
- PLXNB3 (plexin B3)
- IER5L (immediate early response 5 like)
- EMP1 (epithelial membrane protein 1)
- ADGRG1 (adhesion G protein-coupled receptor G1)
- TGFA (transforming growth factor alpha)
- ETV1 (ETS variant transcription factor 1)
- EPHX1 (epoxide hydrolase 1)
- ANO1 (anoctamin 1)
- GPC1 (glypican 1)
- CCNA1 (cyclin A1)
- PHLDA2 (pleckstrin homology like domain family A member 2)
- LAMA3 (laminin subunit alpha 3)
- SOX4 (SRY-box transcription factor 4)
- PHLDA1 (pleckstrin homology like domain family A member 1)
- SCN5A (sodium voltage-gated channel alpha subunit 5)
- ATP1A1 (ATPase Na+/K+ transporting subunit alpha 1)
- SLC44A1 (solute carrier family 44 member 1)
- SOX9 (SRY-box transcription factor 9)
- KLF12 (KLF transcription factor 12)

Study: PMC9581534
